Organism: Caenorhabditis elegans
Source: Alliance of Genome Resources curated wild-type expression

Genes expressed here (5):
- mab-7 (Protein male abnormal 7): (Nematoda Life Stage, in situ reporter) PMID:17959165
- plx-2 (Plexin-2): (Nematoda Life Stage, in situ reporter) PMID:15030761
- ram-5 (ZP domain-containing protein): (Nematoda Life Stage, in situ reporter) PMID:10899109
- sin-3 (Paired amphipathic helix protein sin-3): (Nematoda Life Stage, in situ reporter) PMID:17506990
- unc-130 (Forkhead box protein unc-130): (Nematoda Life Stage, in situ reporter) PMID:11018016

Structure: R3stL
Post-embryonic cell of pedigree V6L.papppapp, male sensory rays, structural cell.
Identifier: WBbt:0004032
Synonyms: V6L.papppapp
Parent terms: is a post-embryonic cell; is a ray structural cell; part of ray 3 left
